# Bethlem myopathy

Organism: Homo sapiens
Source: Alliance of Genome Resources disease annotations
Evidence codes: IEA electronic annotation

A congenital muscular dystrophy that is characterized by myopathy and joint contractures that progresses slowly.

Associated genes (1):
- COL6A1 (collagen type VI alpha 1 chain): implicated via orthology, IEA based on Col6a1 (Mmu), col6a1 (Dre)

Further genes annotated to more specific terms (3):
- COL12A1 (collagen type XII alpha 1 chain)
- COL6A2 (collagen type VI alpha 2 chain)
- COL6A3 (collagen type VI alpha 3 chain)

Identifier: DOID:0050663
Synonyms: benign congenital muscular dystrophy; Benign Congenital Myopathy with Contractures
Parent terms: is a Contracture; is a Collagen VI-related Myopathy
Child terms with annotated genes: Bethlem myopathy 1A (2); Bethlem myopathy 1B (1); Bethlem myopathy 1C (1); Bethlem myopathy 2 (1)
